positive regulation of sensory perception of pain
Homo sapiens, miEAA, miRPathDB GO Biological process mature

microRNAs (1):
- hsa-miR-125a-5p
